# ZFP92 (ZFP92 zinc finger protein)

Organism: Homo sapiens
Source: ChEA3 tissue library, upper GI
Content: genes co-expressed with the factor in samples of this tissue

Co-expressed genes (300):
FAM86FP, GLUD1P6, SPDYE15, RP11-848G14.2, AL365273.1, PTCHD3P1, ENPP7P4, RP11-343C2.7, RP3-465N24.5, PRSS51, RP11-84A14.6, RP11-508N22.9, PPP1R2P1, GPR79P, AC018804.6, WHR1B, RP11-141C7.5, CTD-2285G11.1, RP11-69H7.2, SIGLEC22P, HHATL, RP11-23J9.6, ACOT6, RP11-369J21.13, RP11-403I13.9,
RBMY2CP, RBMY2DP, AQP2, CYP4A26P, AP005242.1, CLDN34, RP11-231I13.2, RP11-885B4.2, GRIFIN, AC003958.1, KRT41P, AC114737.3, TRBV27, AC007272.3, MT1DP, TRGV2, DPPA2P4, CH17-478G19.2, RP11-1036E20.7, AL450992.6, RP11-15B24.3, SAA4, RP11-58C22.1, NUP210P3, AC096579.13,
NBPF5P, C5orf67, PDZK1P1, CTD-2547E10.6, OR5BK1P, BP-2171C21.2, RP11-690I21.3, KRTAP5-2, UBE2L2, AC010642.2, ANTXRLP1, RP11-392E22.5, RP3-511B24.5, IGKJ2, DEFB109B, IFITM4P, PGBD4P3, RBMY2BP, MED28P7, RP11-303G3.6, XXBAC-BPG181B23.6, RP11-1221G12.2, RP11-96A1.4, ANKRD20A17P, TPBGL,
SAA2-SAA4, XXBAC-BPG32J3.20, CYP4F25P, RP11-645C24.4, RP11-132M7.2, TSSK1B, SPDYE18, OR7E28P, AC131097.4, PARP4P3, BMS1P7, RP11-403P17.5, RP11-274B21.13, IGKJ1, OOSP1, OR1H1P, AC027682.1, AGAP13P, RP11-702H23.2, TSSK2, TMSB4XP6, ANTXRL, UBE2L4, RP11-100G15.12, TUBA3E,
PINK1, MRPS6P2, SNX18P26, LDC1P, PCBP2P1, DDIT4L, RP11-193F5.4, AC007389.1, OR8T1P, RP11-157L3.6, RP11-495P10.10, REG3G, RP11-236F9.2, AP002884.2, TRGV1, RPL29P23, RP11-55J15.2, OR6E1P, CATSPERZ, RPL23AP1, PKD1L3, RP11-73B2.6, RP11-404P21.9, IGHGP, AC004381.8,
OR52V1P, SFTA3, OR5BT1P, MYBPC1, IMPA1P1, HCG22, PFN1P10, BMS1P21, ANKRD18CP, RP11-403I13.4, AC144568.4, BMS1P3, ADAM21, RP11-402G3.5, IGKJ4, AC010547.9, RP11-119F19.4, HPD, NBPF7P, CTD-2313N18.7, TTN, RP11-192N10.2, CEACAM20, SIGLEC6, DEFB109D,
RNY4P13, AC055876.1, OR6F1, RP5-1173I20.1, RP11-262H14.11, FRG2KP, GCSHP3, RNF2P1, FAM25BP, KRT18P60, CTD-2575K13.6, RP11-23J9.7, UBE2Q2P11, PPP1R2, TRGV5, SPTLC1P1, RP11-12A20.11, RAB40AL, UMOD, MYOT, PRAC2, AC073464.7, RP13-210D15.9, CYP2G1P, NUS1P2,
CDRT15, FDPSP7, RP11-119D9.4, TUBA3D, AKR1C8, RP11-65N13.6, FAM90A12, OR5BA1P, DUXAP8, ZBTB32, MAGEB17, CALML3, ST3GAL1P1, CPO, DRC11L, TRGV3, SPATA20P1, TRIM17, CSPG4P13, RP11-402G3.3, KRT37, RP11-506K19.1, CTC-250P20.2, C3orf85, RP11-211N8.3,
TRGV4, FAM238A, RP1-172N19.1, RP13-228J13.10, RP11-403F21.4, RP11-440I14.4, AF001550.9, IGHE, IGKV1D-33, FAM187B2P, KCNK4, RNF126P1, SLC6A21P, RP11-343C2.9, RP11-50E11.2, IL9RP3, LDHAL6B, ORM1, HMGN2P27, HSFY2, UOX, VWFP1, RBBP4P2, RP11-346M5.1, RP11-119J18.1,
MT1CP, RBMY2AP, FAM91A3P, RP13-210D15.4, SLC25A24P1, ZP3RP, NLRP3P1, NRN1L, LILRA3, GKN3P, KRT18P7, SYT14P1, XX-FW81066F1.2, RP11-81A22.5, FGL1, KRT8P47, RP11-77K12.5, STAC3, CACNA1S, RP5-1065J22.4, ZNF705EP, RP4-614O4.11, RP11-723O4.3, IGKJ3, CTD-2007N20.1,
HNRNPA1P7, DPYS, RP11-613H2.1, NIPA2P1, VENTXP6, AC093724.2, HCG27, RNASE2, IGKV3OR2-268, CAPN3, CICP4, HSD3BP5, MYH7, SERTM2, RP1-172H20.4, CDRT15P1, RP11-106M3.2, MRPL35P3, ENPP7P3, TP53TG3D, RP11-474N8.9, CSPG4P5, EIF4BP2, AC092835.2, PDPK2P,
OR52H2P, CLCA3P, RPL23AP51, RP11-551L14.8, GOLGA8M, CRP, PRR13P1, RP11-433C9.3, PRSS44P, CADM3, AC098826.5, AC012501.3, LRRC37A15P, RP11-454P7.3, BLID, HMGN2P35, YTHDF3, RPSAP65, BPIFB9P, FAM25C, TRPV5, PPP1R2P2, MAFIP, MAL2, OR10AB1P
